# retromer, tubulation complex (GO:0030905)

Organism: Homo sapiens
Source: miEAA, GO Annotations indirect mature

microRNAs (148):
- hsa-miR-519a-3p
- hsa-miR-141-5p
- hsa-miR-451b
- hsa-miR-5590-3p
- hsa-miR-410-3p
- hsa-miR-302a-3p
- hsa-miR-219a-1-3p
- hsa-miR-383-3p
- hsa-miR-340-5p
- hsa-miR-6779-5p
- hsa-miR-6832-3p
- hsa-miR-548a-3p
- hsa-miR-6885-3p
- hsa-miR-562
- hsa-miR-223-5p
- hsa-miR-1228-3p
- hsa-miR-513b-3p
- hsa-miR-125a-3p
- hsa-miR-150-5p
- hsa-miR-518a-5p
- hsa-miR-640
- hsa-miR-373-3p
- hsa-miR-3140-3p
- hsa-miR-28-5p
- hsa-miR-3934-5p
- hsa-miR-378a-5p
- hsa-miR-302d-3p
- hsa-miR-548az-3p
- hsa-miR-520b-3p
- hsa-miR-19b-1-5p
- hsa-miR-7977
- hsa-miR-3646
- hsa-miR-548e-3p
- hsa-miR-580-5p
- hsa-miR-6088
- hsa-miR-1-3p
- hsa-miR-132-5p
- hsa-miR-6883-5p
- hsa-miR-19a-3p
- hsa-miR-7158-3p
- hsa-miR-652-3p
- hsa-miR-302e
- hsa-miR-6778-3p
- hsa-miR-6790-3p
- hsa-miR-302b-3p
- hsa-miR-6785-5p
- hsa-miR-548aa
- hsa-miR-16-5p
- hsa-miR-98-5p
- hsa-miR-30c-2-3p
- hsa-miR-30c-1-3p
- hsa-miR-186-3p
- hsa-let-7a-5p
- hsa-miR-5697
- hsa-miR-1273h-5p
- hsa-miR-4728-5p
- hsa-miR-3127-3p
- hsa-miR-4770
- hsa-miR-548f-3p
- hsa-miR-6514-5p
- hsa-miR-28-3p
- hsa-miR-15a-5p
- hsa-miR-548as-3p
- hsa-miR-4653-3p
- hsa-miR-7106-5p
- hsa-miR-6780a-5p
- hsa-miR-5186
- hsa-miR-527
- hsa-miR-8055
- hsa-miR-342-3p
- hsa-miR-6788-5p
- hsa-miR-8082
- hsa-miR-519c-3p
- hsa-miR-149-3p
- hsa-miR-548ay-3p
- hsa-miR-571
- hsa-miR-6756-3p
- hsa-miR-142-5p
- hsa-miR-3913-5p
- hsa-miR-520h
- hsa-miR-520e-3p
- hsa-miR-3160-5p
- hsa-miR-3666
- hsa-miR-574-5p
- hsa-miR-130b-3p
- hsa-miR-377-5p
- hsa-miR-24-3p
- hsa-miR-6799-5p
- hsa-miR-5692b
- hsa-miR-3119
- hsa-miR-4534
- hsa-miR-4703-5p
- hsa-miR-4295
- hsa-miR-4284
- hsa-miR-4708-5p
- hsa-miR-759
- hsa-miR-520d-3p
- hsa-miR-19a-5p
- hsa-miR-764
- hsa-miR-380-3p
- hsa-miR-5582-3p
- hsa-miR-3689b-3p
- hsa-miR-744-3p
- hsa-miR-548at-3p
- hsa-miR-302c-3p
- hsa-miR-1224-3p
- hsa-miR-454-3p
- hsa-miR-520c-3p
- hsa-miR-3942-5p
- hsa-miR-203b-3p
- hsa-miR-30c-5p
- hsa-miR-887-5p
- hsa-miR-95-3p
- hsa-miR-3689a-3p
- hsa-miR-301a-3p
- hsa-miR-155-5p
- hsa-miR-301b-3p
- hsa-miR-130a-3p
- hsa-miR-30b-3p
- hsa-miR-6513-5p
- hsa-miR-26b-5p
- hsa-miR-6834-3p
- hsa-miR-19b-3p
- hsa-miR-450a-1-3p
- hsa-miR-3163
- hsa-miR-19b-2-5p
- hsa-miR-497-3p
- hsa-miR-519b-3p
- hsa-miR-197-3p
- hsa-miR-3122
- hsa-miR-577
- hsa-miR-143-3p
- hsa-miR-548ap-3p
- hsa-miR-3691-3p
- hsa-miR-6867-5p
- hsa-miR-372-3p
- hsa-miR-3689c
- hsa-miR-520g-3p
- hsa-miR-520a-3p
- hsa-miR-6086
- hsa-miR-5692c
- hsa-miR-129-5p
- hsa-miR-4680-5p
- hsa-miR-548t-3p
- hsa-miR-1252-3p
- hsa-miR-6821-3p
- hsa-miR-186-5p
- hsa-miR-548ar-3p
